UBA52 (Homo sapiens): relations recorded in curated interaction databases

UBA52 interacts with ABHD10 (DIP) [PMID 26455799]; ACBD5 (BioGRID) [PMID 34079125]; ACD (IntAct/DIP) [PMID 22101936]; ACE2 (BioGRID) [PMID 36584595]; ACER1 (IntAct/BioGRID) [PMID 30021884]; ACVR1 (BIND/BioGRID) [PMID 15761153]; ADARB1 (BioGRID) [PMID 32433965]; ADRM1 (DIP/BioGRID) [PMID 18497817, 18497827, 28292943]; AHCY (BioGRID) [PMID 35831314]; AHCYL1 (BioGRID) [PMID 22939629]; AIFM1 (DIP/BioGRID) [PMID 26455799, 35831314]; AIMP2 (DIP) [PMID 18695251]; AKT1 (IntAct/DIP/BioGRID) [PMID 18292230, 31980649]; AMFR (DIP) [PMID 16407162, 23123110]; ANTXR2 (DIP) [PMID 20080640]; ANXA2 (BioGRID) [PMID 35831314]; AP2M1 (IntAct) [PMID 24189400]; APOBEC3B (BioGRID) [PMID 34004371]; APOBEC3G (DIP) [PMID 18836454]; ARAF (IntAct/BioGRID) [PMID 29777862, 31980649]; ARF6 (BioGRID) [PMID 34079125]; ARHGAP24 (BioGRID) [PMID 36168627]; ARIH1 (DIP) [PMID 21532592]; ARK2C (DIP) [PMID 23610558]; ARK2N (BioGRID) [PMID 33961781].
UBA52 interacts with ARL2BP (DIP) [PMID 26455799]; ARL3 (DIP) [PMID 26455799]; ARRB1 (IntAct/BioGRID) [PMID 17620599]; ARRB2 (IntAct/BioGRID) [PMID 17620599]; ARRDC3 (IntAct/BioGRID) [PMID 32296183]; ASXL1 (BioGRID) [PMID 36180891]; ASXL2 (BioGRID) [PMID 36180891]; ASXL3 (BioGRID) [PMID 36180891]; ATXN3 (HPRD) [PMID 12857950]; AXIN1 (DIP) [PMID 19759537]; AXIN2 (DIP) [PMID 19759537]; B3GAT1 (BioGRID) [PMID 34079125]; BAG2 (IntAct) [PMID 18457437]; BAX (DIP) [PMID 18362350]; BCL10 (DIP) [PMID 17213322, 18287044]; BCL6 (DIP) [PMID 22113614]; BIK (DIP) [PMID 17535899]; BIRC2 (DIP/HPRD) [PMID 16510124, 25383668]; BIRC3 (DIP/HPRD) [PMID 16510124, 22902369]; BIRC7 (DIP) [PMID 22902369]; BMPR1B (BIND/BioGRID/HPRD) [PMID 15761153]; BRAF (IntAct/BioGRID) [PMID 31980649]; BRCA1 (DIP/HPRD) [PMID 11320250, 17873885]; BTRC (DIP) [PMID 24561623]; C11orf52 (BioGRID) [PMID 34079125].
UBA52 interacts with C9orf72 (IntAct) [PMID 29950492]; CALCOCO2 (BioGRID) [PMID 30309841]; CARD11 (DIP) [PMID 19815501]; CAV1 (BioGRID) [PMID 34079125]; CBL (DIP/BioGRID/HPRD) [PMID 18632619, 20308550, 36470425]; CBLB (DIP/HPRD) [PMID 12218189, 16007098, 20308550, 22158902]; CCAR2 (BioGRID) [PMID 35271311]; CCNB1 (IntAct/BioGRID) [PMID 23708605, 31814919]; CCNB1IP1 (IntAct) [PMID 12612082]; CCND1 (DIP) [PMID 19412162, 20439707]; CCNF (BioGRID) [PMID 33729478]; CCNT1 (BioGRID) [PMID 33961781]; CCNT2 (BioGRID) [PMID 33961781]; CD207 (IntAct/BioGRID) [PMID 30021884]; CD3D (DIP) [PMID 16407162]; CD4 (IntAct/BioGRID) [PMID 30021884]; CDC25A (HPRD) [PMID 10827953]; CDC27 (DIP) [PMID 20439707]; CDC34 (DIP/HPRD) [PMID 16123592, 18723677, 24316736]; CDC73 (BioGRID) [PMID 27462432]; CDK5R1 (DIP) [PMID 19965374]; CDK7 (BioGRID) [PMID 36042349]; CDKN1A (DIP) [PMID 19541625]; CDKN1B (DIP/HPRD) [PMID 15469821, 17050680]; CDKN2A (DIP) [PMID 20208519, 23851489].
UBA52 interacts with CDT1 (HPRD) [PMID 16407252]; CDX2 (HPRD) [PMID 16027724]; CFAP36 (DIP) [PMID 26455799]; CFL1 (BioGRID) [PMID 22939629]; CFTR (IntAct/DIP/BioGRID) [PMID 17110338, 25406061, 36012204]; CHCHD4 (BioGRID) [PMID 33961781]; CHEK1 (HPRD) [PMID 16137618]; CHEK2 (DIP) [PMID 22266820]; CHRNB4 (BioGRID) [PMID 33961781]; CIAO1 (IntAct/BioGRID) [PMID 24981860]; CLK2 (IntAct) [PMID 26847545]; CLNS1A (BioGRID) [PMID 22939629]; CLSTN1 (BioGRID) [PMID 33961781]; COPS4 (DIP) [PMID 23314863]; CRBN (DIP) [PMID 24292623, 25043012]; CREBBP (DIP) [PMID 19805293]; CRMP1 (IntAct/BioGRID) [PMID 30021884]; CSNK1A1 (DIP) [PMID 26131937]; CTAG1A (BioGRID) [PMID 33961781]; CTAG1B (BioGRID) [PMID 33961781]; CTNNB1 (DIP) [PMID 24561623]; CUL1 (DIP) [PMID 18264111, 23314863]; CUL2 (DIP) [PMID 22466964]; CUL4A (BioGRID) [PMID 36688959]; CXADR (BioGRID) [PMID 34079125].
UBA52 interacts with CYP17A1 (BioGRID) [PMID 33961781]; CYTH1 (IntAct/BioGRID) [PMID 29420262, 33961781]; DAZAP2 (IntAct/BioGRID/HPRD) [PMID 16189514, 21900206, 32296183]; DCAF16 (BioGRID) [PMID 33961781]; DCTN1 (IntAct) [PMID 32814053]; DDB1 (DIP) [PMID 23314863]; DENND2D (IntAct/BioGRID) [PMID 30021884]; DENR (HPRD) [PMID 16874301]; DESI1 (IntAct/BioGRID) [PMID 32296183]; DGCR2 (BioGRID) [PMID 33961781]; DISC1 (IntAct) [PMID 29961565]; DKK3 (IntAct/BioGRID) [PMID 28514442, 33961781]; DLGAP4 (HPRD) [PMID 16169070]; DNAAF9 (DIP) [PMID 26455799]; DNAH5 (IntAct/BioGRID) [PMID 30021884]; DNAJB2 (BIND/IntAct/HPRD) [PMID 15936278, 16462748]; DNAJC2 (DIP) [PMID 21179169]; DNMT1 (DIP) [PMID 19282482, 21151116]; DUSP1 (HPRD) [PMID 16286470]; DVL2 (BioGRID) [PMID 36398662]; E2F3 (IntAct) [PMID 22157815]; EBAG9 (BioGRID) [PMID 34079125]; EGFR (IntAct/DIP/HPRD) [PMID 12218189, 17940017, 19620960, 20308550]; EIF2B2 (IntAct/BioGRID) [PMID 28514442, 33961781]; EIF2S2 (BioGRID) [PMID 27082860].
UBA52 interacts with ELF4 (HPRD) [PMID 16581786]; ELOVL5 (BioGRID) [PMID 34079125]; EMX2 (IntAct/BioGRID) [PMID 30021884]; ENTREP1 (IntAct) [PMID 34927784]; EP300 (DIP) [PMID 19805293]; EPN2 (IntAct/BioGRID) [PMID 32296183]; EPS15 (HPRD) [PMID 16429130]; EPS8 (DIP) [PMID 23314863]; ERBB2 (DIP/HPRD) [PMID 12239347, 19218427, 19933325]; ERBB4 (DIP) [PMID 18334649]; ERN1 (DIP) [PMID 26551274]; ERRFI1 (IntAct) [PMID 24189400]; ESR1 (DIP) [PMID 17392432]; ETV1 (DIP) [PMID 21572435]; FAAP20 (DIP) [PMID 22266823]; FAF1 (BioGRID) [PMID 35704671]; FAM135A (BioGRID) [PMID 35271311]; FAM168A (IntAct/BioGRID) [PMID 32296183]; FANCD2 (HPRD) [PMID 15694335]; FANCI (DIP) [PMID 17460694]; FAU (IntAct) [PMID 25901680, 29143818]; FBLN2 (BioGRID) [PMID 33961781]; FBXO6 (BioGRID) [PMID 22268729]; FBXO7 (BioGRID) [PMID 27503909]; FBXW11 (HPRD) [PMID 16651270].
UBA52 interacts with FBXW5 (DIP) [PMID 23314863]; FIS1 (HPRD) [PMID 16874301]; FLAD1 (BioGRID) [PMID 33961781]; FLOT1 (BioGRID) [PMID 34079125]; FLT3 (IntAct) [PMID 19620960]; FNDC3A (BioGRID) [PMID 32963011]; FSHR (HPRD) [PMID 12960054]; FST (BioGRID) [PMID 33961781]; FUOM (BioGRID) [PMID 33961781]; GATD1 (BioGRID) [PMID 33961781]; GCG (BioGRID) [PMID 30713523]; GCNT1 (IntAct/BioGRID) [PMID 28514442, 33961781]; GGA1 (HPRD) [PMID 15143060]; GGA3 (BIND/IntAct/BioGRID) [PMID 15701688, 20150893]; GJA1 (BioGRID) [PMID 34079125]; GJD3 (BioGRID) [PMID 34079125]; GLI2 (HPRD) [PMID 16651270]; GLS (DIP) [PMID 20921411]; GPR143 (DIP) [PMID 21730137]; GPS1 (DIP) [PMID 23314863]; GRB10 (IntAct/BioGRID) [PMID 31980649]; GRB2 (IntAct/BioGRID) [PMID 20936779, 24189400]; H1-10 (DIP) [PMID 26503038]; H1-4 (IntAct/BioGRID) [PMID 30021884]; H2AC12 (IntAct/BioGRID) [PMID 30021884].
UBA52 interacts with H2AC25 (DIP) [PMID 20080676, 21706008]; H2AC4 (IntAct/BioGRID) [PMID 30021884]; H2AC8 (IntAct/BioGRID) [PMID 30021884]; H2AX (DIP) [PMID 19202061]; H2BC12L (IntAct/BioGRID) [PMID 30021884]; H2BC18 (IntAct/BioGRID) [PMID 30021884]; H2BC21 (IntAct/DIP/BioGRID) [PMID 21706008, 30021884]; H2BC9 (IntAct/BioGRID) [PMID 30021884]; H3-4 (IntAct/BioGRID) [PMID 30021884]; H4C1 (IntAct/BioGRID) [PMID 30021884]; H4C11 (IntAct/BioGRID) [PMID 30021884]; H4C12 (IntAct/BioGRID) [PMID 30021884]; H4C13 (IntAct/BioGRID) [PMID 30021884]; H4C14 (IntAct/BioGRID) [PMID 30021884]; H4C15 (IntAct/BioGRID) [PMID 30021884]; H4C16 (IntAct/BioGRID) [PMID 30021884]; H4C2 (IntAct/BioGRID) [PMID 30021884]; H4C3 (IntAct/BioGRID) [PMID 30021884]; H4C4 (IntAct/BioGRID) [PMID 30021884]; H4C5 (IntAct/BioGRID) [PMID 30021884]; H4C6 (IntAct/BioGRID) [PMID 30021884]; H4C8 (IntAct/BioGRID) [PMID 30021884]; H4C9 (IntAct/BioGRID) [PMID 30021884]; HAVCR1 (BioGRID) [PMID 29742433]; HDAC2 (BioGRID) [PMID 30737378].
UBA52 interacts with HDAC5 (HPRD) [PMID 12354939]; HDAC6 (HPRD) [PMID 12354939]; HDGF (BioGRID) [PMID 21907836]; HECTD1 (BioGRID) [PMID 33711283]; HERC3 (HPRD) [PMID 11163799]; HERPUD1 (DIP) [PMID 17310145, 19223579]; HEXIM1 (BioGRID) [PMID 29845934, 33961781]; HFE (DIP) [PMID 20805500]; HGS (IntAct/BioGRID/HPRD) [PMID 11916981, 12207904, 16429130, 16462748, 20150893]; HLA-A (HPRD) [PMID 14722266]; HMGCS1 (BioGRID) [PMID 33961781]; HNRNPA2B1 (BioGRID) [PMID 22939629]; HNRNPL (DIP) [PMID 23976881]; HNRNPU (IntAct/BioGRID) [PMID 26496610]; HOXA5 (BioGRID) [PMID 24981860]; HSD17B11 (BioGRID) [PMID 34079125]; HSD3B7 (BioGRID) [PMID 34079125]; HSF1 (BioGRID) [PMID 36339263]; HSP90AA1 (BioGRID) [PMID 36497031]; HSP90AB1 (BioGRID) [PMID 26344197]; HSPA5 (DIP/BioGRID) [PMID 26551274, 36042349]; HSPA8 (HPRD) [PMID 14612456]; HUWE1 (BioGRID) [PMID 35271311]; ID2 (DIP) [PMID 26388029]; IFI16 (BioGRID) [PMID 31665637].
UBA52 interacts with IFIH1 (DIP) [PMID 17460044]; IGF1R (HPRD) [PMID 18632619]; IKBKB (HPRD) [PMID 16267042]; IKBKG (DIP/HPRD) [PMID 14695475, 17101977, 19675569, 21455180, 21455181]; IKZF1 (DIP) [PMID 24292623]; IMMT (DIP) [PMID 20880836]; INS (BioGRID) [PMID 32457219]; INSR (DIP) [PMID 23354051]; IP6K2 (DIP) [PMID 21262846]; IRF1 (DIP) [PMID 17942705]; ITCH (DIP) [PMID 17592138]; ITGA4 (BioGRID) [PMID 22623428]; ITPK1 (DIP) [PMID 22308441]; JAK2 (IntAct) [PMID 19620960]; JMJD1C (DIP) [PMID 24240613]; JUN (IntAct/DIP/HPRD) [PMID 8087846, 17592138, 25609649]; KANSL3 (HPRD) [PMID 16169070]; KAT6A (BioGRID) [PMID 36180891]; KCNA5 (DIP) [PMID 17261810]; KCNK3 (IntAct/BioGRID) [PMID 30021884]; KHDRBS1 (HPRD) [PMID 8702753]; KIAA1549 (BioGRID) [PMID 31980649]; KIT (IntAct) [PMID 19620960]; KLF1 (DIP) [PMID 24139988]; KLK1 (BioGRID) [PMID 33961781].
UBA52 interacts with KLK3 (IntAct/BioGRID) [PMID 26186194, 28514442]; KLRG2 (IntAct/BioGRID) [PMID 28514442, 33961781]; KRAS (BioGRID) [PMID 34079125]; L3MBTL1 (DIP) [PMID 22120668]; LAMP1 (BioGRID) [PMID 34079125]; LAMTOR1 (BioGRID) [PMID 34079125]; LAPTM5 (BIND/IntAct/BioGRID/HPRD) [PMID 15231748]; LARP7 (BioGRID) [PMID 29845934]; LAT (DIP) [PMID 21282648]; LATS2 (DIP) [PMID 25438054]; LITAF (IntAct/BioGRID) [PMID 32296183]; LRP6 (DIP) [PMID 18378904]; LRRK2 (IntAct/DIP) [PMID 19196961, 31046837]; LUCAT1 (BioGRID) [PMID 30690837]; LYN (BioGRID/HPRD) [PMID 11046148, 34079125]; MAGIX (IntAct/BioGRID) [PMID 30021884]; MAP1LC3B (IntAct) [PMID 18083104]; MAP3K2 (BioGRID) [PMID 36736316]; MAP3K3 (IntAct/BioGRID) [PMID 14743216, 36736316]; MAP4K3 (DIP) [PMID 19587239]; MAPK6 (IntAct/BioGRID) [PMID 21900206]; MAPK8 (IntAct) [PMID 31585087]; MAPT (IntAct/DIP/HPRD) [PMID 14612456, 18292230, 25686248, 32812023, 35063084]; MARK3 (DIP) [PMID 17726107]; MAST2 (HPRD) [PMID 14764729].
UBA52 interacts with MAVS (DIP) [PMID 17460044]; MCL1 (DIP) [PMID 20023629]; MCM2 (BioGRID) [PMID 25963833]; MCM5 (BioGRID) [PMID 25963833]; MDC1 (DIP) [PMID 24240613]; MDM2 (DIP/BioGRID/HPRD) [PMID 17290220, 18632619, 19805293, 22056774, 30690837]; MDM4 (IntAct) [PMID 20705607]; MED15 (HPRD) [PMID 16904669]; MEIS2 (DIP) [PMID 25043012]; MEPCE (BioGRID) [PMID 29845934, 33961781]; MFN2 (DIP) [PMID 23620051]; MIB1 (BioGRID) [PMID 31462741]; MICA (DIP) [PMID 18230726]; MINDY1 (BioGRID) [PMID 28082312]; MMAB (BioGRID) [PMID 33961781]; MOAP1 (DIP) [PMID 17535899]; MORF4L1 (DIP) [PMID 21706008]; MOV10 (BioGRID) [PMID 22658674]; MSN (BioGRID) [PMID 35831314]; MT1M (BioGRID) [PMID 33961781]; MTA1 (DIP) [PMID 21555589]; MTCH2 (BioGRID) [PMID 27684187]; MTHFR (BioGRID) [PMID 33961781]; MTMR4 (BioGRID) [PMID 33961781]; MTURN (IntAct/BioGRID) [PMID 32296183].
UBA52 interacts with MXD1 (DIP) [PMID 18451027]; MYBL2 (HPRD) [PMID 10871850]; MYC (DIP/BioGRID/HPRD) [PMID 16247449, 18413597, 35013218]; MYCN (BioGRID) [PMID 35013218]; N4BP2L2 (HPRD) [PMID 15039775]; NAA40 (IntAct/BioGRID) [PMID 28514442, 33961781]; NAP1L1 (IntAct/BioGRID) [PMID 30021884]; NCK1 (IntAct/BioGRID) [PMID 21900206]; NCL (BioGRID) [PMID 35271311]; NDN (IntAct/BioGRID) [PMID 32529326]; NEDD4 (IntAct/DIP/BioGRID/HPRD) [PMID 18632619, 21399620, 23644597, 25438670]; NEDD8 (BioGRID) [PMID 28292943]; NEIL3 (BioGRID) [PMID 31980815]; NEXN (BioGRID) [PMID 33961781]; NEXN-AS1 (IntAct/BioGRID) [PMID 30021884]; NFE2 (DIP) [PMID 19966288]; NFE2L2 (DIP) [PMID 17015834, 18757741]; NFKB1 (IntAct) [PMID 25609649]; NFKBIA (DIP) [PMID 17206147, 18723677, 24509793]; NKD2 (DIP) [PMID 18757723]; NLRP1 (IntAct/BioGRID) [PMID 30021884]; NMNAT2 (DIP) [PMID 23610559]; NOS1 (DIP) [PMID 23222885]; NOS2 (DIP) [PMID 20634424]; NOTCH1 (DIP) [PMID 17909182, 20823234, 25344755].
UBA52 interacts with NOTCH2 (BioGRID) [PMID 33961781]; NPEPPS (BioGRID) [PMID 33961781]; NPLOC4 (BioGRID) [PMID 35271311]; NR1D1 (DIP) [PMID 20534529]; NR3C1 (BioGRID/HPRD) [PMID 11146632, 35124280]; NTRK1 (HPRD) [PMID 16701206]; NTRK2 (HPRD) [PMID 16701206]; NUDCD2 (BioGRID) [PMID 32665550]; NUP37 (IntAct/BioGRID) [PMID 24981860]; NXF1 (BioGRID) [PMID 22658674]; OCLN (BioGRID) [PMID 34079125]; OPTN (IntAct) [PMID 25026213]; OTUB1 (DIP) [PMID 22367539, 23201676, 23955022]; OTUD5 (DIP) [PMID 22245969]; PA2G4 (IntAct) [PMID 33479117]; PALB2 (DIP) [PMID 26649820]; PANX1 (BioGRID) [PMID 34079125]; PCNA (DIP/BioGRID/HPRD) [PMID 15149598, 18316726, 18719106, 21422291, 35271311]; PDCD4 (DIP) [PMID 19946272]; PDE6D (DIP) [PMID 26455799]; PDGFRB (DIP) [PMID 21245321]; PDIA3 (BioGRID) [PMID 35831314]; PES1 (BioGRID) [PMID 26344197]; PEX1 (BioGRID) [PMID 35271311]; PEX14 (BioGRID) [PMID 34079125, 35271311].
UBA52 interacts with PEX5 (DIP) [PMID 26344566]; PF4V1 (IntAct/BioGRID) [PMID 30021884]; PFKFB3 (DIP) [PMID 20921411]; PFN1 (DIP) [PMID 22801503]; PGR (IntAct) [PMID 33846359]; PHF3 (IntAct/BioGRID) [PMID 30021884]; PIN1 (HPRD) [PMID 16118204]; PINK1 (DIP) [PMID 19966284, 23620051]; PLA2G10 (IntAct/BioGRID) [PMID 28514442, 33961781]; PLEKHA4 (BioGRID) [PMID 31091453]; PLEKHB2 (IntAct/BioGRID) [PMID 32296183]; PLSCR4 (IntAct/BioGRID) [PMID 32296183]; PML (BioGRID) [PMID 34795231]; PNPLA5 (IntAct/BioGRID) [PMID 28514442, 33961781]; POLH (HPRD) [PMID 17304240]; POLI (HPRD) [PMID 16763556]; PPP1R12A (BioGRID) [PMID 33961781]; PPP1R13B (BioGRID) [PMID 33961781]; PRKAB1 (IntAct) [PMID 18480843]; PRKCB (IntAct/BioGRID) [PMID 31980649]; PRKN (IntAct/DIP/BioGRID/HPRD) [PMID 15105460, 16096643, 23620051, 24856362, 26161729, 32929329]; PSMA1 (BioGRID) [PMID 35271311]; PSMA4 (DIP) [PMID 19581590]; PSMA5 (BioGRID) [PMID 35271311]; PSMA6 (DIP/BioGRID) [PMID 19581590, 35271311].
UBA52 interacts with PSMB2 (BioGRID) [PMID 22939629]; PSMC1 (BioGRID) [PMID 35271311]; PSMC2 (DIP) [PMID 19581590]; PSMC5 (BioGRID) [PMID 35271311]; PSMC6 (BioGRID) [PMID 35271311]; PSMD11 (BioGRID) [PMID 35271311]; PSMD12 (BioGRID) [PMID 35271311]; PSMD14 (BioGRID) [PMID 30745168, 35530310]; PSMD2 (DIP) [PMID 26912900]; PSMD4 (DIP/BioGRID/HPRD) [PMID 9488668, 15826667, 16007098, 28292943]; PSMD7 (DIP) [PMID 19581590]; PTEN (DIP) [PMID 18716620, 26280536]; PTH2R (BioGRID) [PMID 33961781]; PTX3 (BioGRID) [PMID 33961781]; PXMP2 (BioGRID) [PMID 34079125]; RAB2A (BioGRID) [PMID 26344197, 34079125]; RAB33B (DIP) [PMID 27049943]; RAB35 (BioGRID) [PMID 34079125]; RAB5C (BioGRID) [PMID 34079125]; RABGEF1 (IntAct/BioGRID/HPRD) [PMID 15143060, 16499958, 32296183]; RACK1 (IntAct) [PMID 25901680, 29143818]; RAD21 (BioGRID) [PMID 22145905]; RAD23A (IntAct/DIP/BioGRID/HPRD) [PMID 16007098, 16712842, 23562397, 23823328, 32296183]; RAD23B (HPRD) [PMID 16712842]; RBCK1 (DIP) [PMID 21455181, 22158122].
UBA52 interacts with RBM39 (BioGRID) [PMID 28302793]; RBM45 (IntAct) [PMID 26979993]; RCHY1 (DIP) [PMID 19043414]; RECQL4 (BioGRID) [PMID 29229926]; RELA (IntAct) [PMID 19270718]; REST (DIP) [PMID 18354483]; REXO1 (IntAct/BioGRID) [PMID 30021884]; RFWD3 (DIP) [PMID 20173098]; RGS2 (DIP) [PMID 25766235]; RGS20 (BioGRID) [PMID 33961781]; RHOB (BioGRID) [PMID 34079125]; RHOT1 (DIP) [PMID 24896179]; RIGI (DIP) [PMID 17460044, 24590070]; RIPK1 (DIP) [PMID 20577214]; RNF11 (BIND/IntAct/BioGRID/HPRD) [PMID 14755250, 15231748, 32814053]; RNF113A (BioGRID) [PMID 35819319]; RNF168 (DIP) [PMID 22266820, 26503038]; RNF2 (DIP) [PMID 21179169]; RNF216P1 (BioGRID) [PMID 33961781]; RNF31 (IntAct/DIP) [PMID 21455181, 22158122, 24141947]; RNF5 (DIP) [PMID 17206147, 20152160]; RNF8 (DIP) [PMID 22266820]; RNH1 (BioGRID) [PMID 33961781]; RPL10A (IntAct) [PMID 25901680, 29143818]; RPL10L (IntAct) [PMID 25901680, 29143818, 33479117].
UBA52 interacts with RPL11 (IntAct) [PMID 25901680, 29143818, 33479117]; RPL13 (IntAct/BioGRID) [PMID 25901680, 26344197, 29143818, 33479117]; RPL13A (IntAct) [PMID 25901680, 29143818, 33479117]; RPL14 (IntAct) [PMID 25901680, 29143818, 33479117]; RPL15 (IntAct) [PMID 25901680, 29143818, 33479117]; RPL17 (IntAct/BioGRID) [PMID 25901680, 26344197, 29143818, 33479117]; RPL18 (IntAct) [PMID 25901680, 29143818, 33479117]; RPL18A (IntAct/BioGRID) [PMID 25901680, 26344197, 29143818, 33479117]; RPL19 (IntAct) [PMID 25901680, 29143818, 33479117]; RPL21 (IntAct) [PMID 25901680, 29143818, 33479117]; RPL22 (IntAct) [PMID 25901680, 29143818, 33479117]; RPL23 (IntAct/DIP) [PMID 25901680, 26455799, 29143818]; RPL23A (IntAct) [PMID 25901680, 29143818, 33479117]; RPL24 (IntAct/BioGRID) [PMID 25901680, 26344197, 29143818, 33479117]; RPL26 (IntAct) [PMID 25901680, 29143818, 33479117]; RPL27 (IntAct) [PMID 25901680, 29143818, 33479117]; RPL27A (IntAct/BioGRID) [PMID 25901680, 26344197, 29143818, 33479117]; RPL28 (IntAct) [PMID 25901680, 29143818, 33479117]; RPL29 (IntAct) [PMID 25901680, 29143818, 33479117]; RPL3 (IntAct) [PMID 25901680, 29143818, 33479117]; RPL30 (IntAct) [PMID 25901680, 29143818, 33479117]; RPL31 (IntAct) [PMID 25901680, 29143818]; RPL32 (IntAct/BioGRID) [PMID 25901680, 26344197, 29143818, 33479117]; RPL34 (IntAct/BioGRID) [PMID 25901680, 26344197, 29143818, 33479117]; RPL35 (IntAct/BioGRID) [PMID 25901680, 26344197, 29143818, 33479117].
UBA52 interacts with RPL35A (IntAct/BioGRID) [PMID 25901680, 26344197, 29143818, 33479117]; RPL36 (IntAct/BioGRID) [PMID 25901680, 26344197, 29143818, 33479117]; RPL36A (IntAct) [PMID 25901680, 29143818, 33479117]; RPL37 (IntAct/BioGRID) [PMID 25901680, 26344197, 29143818, 33479117]; RPL37A (IntAct) [PMID 25901680, 29143818, 33479117]; RPL38 (IntAct) [PMID 25901680, 29143818, 33479117]; RPL39 (IntAct) [PMID 25901680, 29143818, 33479117]; RPL4 (IntAct/BioGRID) [PMID 25901680, 26344197, 29143818, 33479117]; RPL41 (IntAct) [PMID 25901680, 29143818]; RPL5 (IntAct) [PMID 25901680, 29143818, 33479117]; RPL6 (IntAct) [PMID 25901680, 29143818, 33479117]; RPL7 (IntAct) [PMID 25901680, 29143818, 33479117]; RPL7A (IntAct) [PMID 25901680, 29143818, 33479117]; RPL8 (IntAct) [PMID 25901680, 29143818, 33479117]; RPL9 (IntAct) [PMID 25901680, 29143818, 33479117]; RPL9P7 (IntAct) [PMID 25901680, 29143818, 33479117]; RPL9P8 (IntAct) [PMID 25901680, 29143818, 33479117]; RPLP2 (BioGRID) [PMID 22939629, 26344197]; RPS10 (IntAct) [PMID 25901680, 29143818]; RPS11 (IntAct) [PMID 25901680, 29143818]; RPS12 (IntAct) [PMID 29143818]; RPS13 (IntAct) [PMID 25901680, 29143818]; RPS14 (IntAct/BioGRID) [PMID 25901680, 26344197, 29143818]; RPS15 (IntAct) [PMID 25901680, 29143818]; RPS15A (IntAct/BioGRID) [PMID 25901680, 26344197, 29143818].
UBA52 interacts with RPS16 (IntAct) [PMID 25901680, 29143818]; RPS17 (IntAct) [PMID 25901680, 29143818]; RPS18 (IntAct) [PMID 25901680, 29143818]; RPS19 (IntAct/BioGRID) [PMID 25901680, 26344197, 29143818]; RPS2 (IntAct/BioGRID) [PMID 25901680, 26344197, 29143818]; RPS20 (IntAct/BioGRID) [PMID 25901680, 26344197, 29143818]; RPS21 (IntAct/BioGRID) [PMID 22939629, 25901680, 29143818]; RPS23 (IntAct) [PMID 25901680, 29143818]; RPS24 (IntAct) [PMID 25901680, 29143818]; RPS25 (IntAct/BioGRID) [PMID 25901680, 26344197, 29143818]; RPS26 (IntAct) [PMID 25901680, 29143818]; RPS27 (IntAct) [PMID 25901680, 29143818]; RPS27A (IntAct/BioGRID) [PMID 25901680, 26344197, 28292943, 29143818, 35271311]; RPS28 (IntAct) [PMID 25901680, 29143818]; RPS29 (IntAct) [PMID 25901680, 29143818]; RPS3 (IntAct/BioGRID) [PMID 22939629, 25901680, 29143818]; RPS3A (IntAct) [PMID 25901680, 29143818]; RPS4X (IntAct/BioGRID) [PMID 25901680, 26344197, 29143818]; RPS5 (IntAct/BioGRID) [PMID 25901680, 26344197, 29143818]; RPS6 (IntAct) [PMID 25901680, 29143818]; RPS7 (IntAct/BioGRID) [PMID 25901680, 26344197, 29143818]; RPS8 (IntAct/BioGRID) [PMID 25901680, 26344197, 29143818]; RPS9 (IntAct) [PMID 25901680, 29143818]; RPSA (IntAct) [PMID 25901680, 29143818]; RRM2B (DIP) [PMID 19015526].
UBA52 interacts with RSRC1 (BioGRID) [PMID 35271311]; RTN3 (HPRD) [PMID 12682062]; RUFY1 (BioGRID) [PMID 36282215]; S100A16 (BioGRID) [PMID 22939629]; SEC23B (BioGRID) [PMID 33753724]; SEC61B (BioGRID) [PMID 34079125]; SENP2 (BioGRID) [PMID 29969578]; SERPINH1 (BioGRID) [PMID 35831314]; SFPQ (HPRD) [PMID 16169070]; SH3KBP1 (HPRD) [PMID 12218189]; SHANK1 (IntAct/BioGRID) [PMID 30021884]; SHARPIN (DIP) [PMID 21455181, 22158122]; SKI (DIP) [PMID 23610558]; SKP2 (HPRD) [PMID 15070733]; SLC11A2 (DIP) [PMID 19706893]; SLC13A2 (IntAct/BioGRID) [PMID 28514442]; SLC16A11 (IntAct) [PMID 28666119]; SLC2A4 (HPRD) [PMID 16396496]; SLC40A1 (IntAct) [PMID 17541408]; SLC43A3 (BioGRID) [PMID 33961781]; SLFN11 (BioGRID) [PMID 33863777]; SLU7 (IntAct/BioGRID) [PMID 30021884]; SMAD1 (BIND/HPRD) [PMID 15761153]; SMAD2 (BIND/IntAct/BioGRID) [PMID 15231748, 15761153]; SMAD4 (BIND/BioGRID/HPRD) [PMID 15761153].
UBA52 interacts with SMAD6 (DIP) [PMID 23610558]; SMAD7 (IntAct/DIP) [PMID 16601693, 23610558]; SMARCAL1 (IntAct/BioGRID) [PMID 24981860]; SMKR1 (IntAct/BioGRID) [PMID 30021884]; SMO (IntAct) [PMID 22253573]; SMURF1 (BIND/BioGRID/HPRD) [PMID 15761153]; SMURF2 (IntAct/DIP/BioGRID/HPRD) [PMID 14755250, 23973329, 25438670]; SMYD5 (BioGRID) [PMID 33961781]; SNAI1 (DIP) [PMID 23644467]; SNCA (IntAct/BioGRID/HPRD) [PMID 11603807, 32814053, 36497031]; SNCAIP (HPRD) [PMID 15105460]; SP1 (DIP) [PMID 21555589]; SPIN2A (BioGRID) [PMID 33961781]; SPOCK2 (IntAct/BioGRID) [PMID 30021884]; SPOP (BioGRID) [PMID 32905556]; SPRTN (BioGRID) [PMID 33567341]; SQSTM1 (DIP/BioGRID/HPRD) [PMID 8702753, 12857745, 16007098, 17389358, 24642144, 25686248 and 2 more]; SREBF1 (DIP) [PMID 24139988]; SRGAP2 (IntAct/BioGRID) [PMID 30021884]; ST8SIA3 (IntAct/BioGRID) [PMID 28514442, 33961781]; STAM (IntAct/BioGRID) [PMID 19278655, 20150893]; STAMBP (DIP) [PMID 23201676]; STING1 (DIP) [PMID 19433799]; STIP1 (DIP) [PMID 20534503]; STK17B (BioGRID) [PMID 33961781].
UBA52 interacts with STUB1 (DIP/BioGRID/HPRD) [PMID 11146632, 14612456, 18292230, 36497031]; STX4 (BioGRID) [PMID 34079125]; STX7 (BioGRID) [PMID 34079125]; SUB1 (BioGRID) [PMID 35271311]; SUMO2 (DIP) [PMID 26950370]; SUMO3 (IntAct/DIP) [PMID 21857666]; SYK (HPRD) [PMID 11046148]; SYVN1 (DIP) [PMID 26551274]; TAB2 (DIP) [PMID 22158122]; TAB3 (DIP) [PMID 22158122]; TARDBP (DIP) [PMID 21666678]; TAX1BP1 (IntAct/BioGRID) [PMID 32296183]; TBC1D4 (IntAct/BioGRID) [PMID 30021884]; TCAF1 (BioGRID) [PMID 35271311]; TELO2 (DIP) [PMID 23263282]; TGFBR1 (BIND/BioGRID/HPRD) [PMID 15761153]; TIFA (DIP) [PMID 26068852]; TMEM141 (BioGRID) [PMID 33961781]; TMT1A (BioGRID) [PMID 34079125]; TNF (DIP) [PMID 26649818]; TNFAIP3 (DIP/BioGRID) [PMID 26649818, 34839354]; TNFRSF1A (IntAct) [PMID 14743216]; TOM1 (BIND/IntAct/DIP/BioGRID) [PMID 16199040, 20150893, 26320582]; TOM1L1 (IntAct/BioGRID) [PMID 20150893]; TOMM20 (DIP) [PMID 24896179].
UBA52 interacts with TOP2A (DIP/BioGRID) [PMID 15965487, 35271311]; TP53 (IntAct/DIP/BioGRID/HPRD) [PMID 12421820, 12640129, 17470788, 17592138, 17936560, 18172499 and 13 more]; TP63 (DIP) [PMID 16908849, 17592138]; TP73 (DIP) [PMID 17592138, 20615966, 25774835]; TPI1 (BioGRID) [PMID 22939629]; TRAF2 (DIP) [PMID 20577214]; TRAF3 (DIP) [PMID 23334419]; TRAF6 (IntAct/DIP/HPRD) [PMID 15125833, 19091944, 19465916, 19675569, 26068852]; TRIM28 (BioGRID) [PMID 32068487]; TRIM31 (BioGRID) [PMID 34650049]; TRIM37 (HPRD) [PMID 15885686]; TRIM67 (BioGRID) [PMID 36215168]; TSG101 (BIND/HPRD) [PMID 11916981, 15053872]; TTI1 (DIP) [PMID 23263282]; TUBA1B (BioGRID) [PMID 35831314]; TXNIP (BioGRID) [PMID 31669268]; UBA1 (IntAct/DIP) [PMID 17597759, 20705607, 21209336]; UBA6 (DIP) [PMID 17597759]; UBASH3A (HPRD) [PMID 16429130]; UBASH3B (IntAct/HPRD) [PMID 16429130, 24189400]; UBB (IntAct/BioGRID) [PMID 20150893, 33961781]; UBC (BIND/BioGRID) [PMID 15053872, 35271311]; UBE2A (DIP/BioGRID) [PMID 12640129, 22939629]; UBE2B (DIP/BioGRID) [PMID 21422291, 22939629]; UBE2C (DIP) [PMID 18264111].
UBA52 interacts with UBE2D1 (IntAct/DIP) [PMID 21857666, 22842904]; UBE2D2 (IntAct/DIP/HPRD) [PMID 14612456, 18264111, 20152160, 20705607, 22902369]; UBE2D3 (IntAct/DIP) [PMID 20133640, 21900206]; UBE2G1 (BioGRID) [PMID 35271311]; UBE2I (BioGRID) [PMID 34133714]; UBE2K (DIP/BioGRID) [PMID 16007098, 18264111, 35271311]; UBE2L3 (IntAct/DIP) [PMID 12612082, 18264111, 21532592, 24856362]; UBE2L6 (DIP) [PMID 18264111]; UBE2N (DIP/HPRD) [PMID 16129784, 22367539]; UBE2O (IntAct/BioGRID) [PMID 19549727, 33961781, 35271311, 36273042]; UBE2R2 (IntAct) [PMID 21900206]; UBE2V1 (DIP) [PMID 22367539]; UBE3A (DIP) [PMID 21532592]; UBL4A (BioGRID) [PMID 23246001]; UBQLN1 (IntAct/DIP/BioGRID) [PMID 16007098, 23823328, 32296183]; UBQLN2 (IntAct/DIP/BioGRID) [PMID 17687326, 32296183]; UBXN7 (DIP) [PMID 22466964]; UCHL1 (IntAct/DIP/HPRD) [PMID 16169070, 20439756]; UFC1 (BioGRID) [PMID 22939629]; UFM1 (BioGRID) [PMID 22939629]; UIMC1 (DIP) [PMID 23562397, 23823328]; ULK1 (DIP) [PMID 17389358, 23524951]; UNC119 (DIP) [PMID 26455799]; UNC119B (DIP) [PMID 26455799]; UNK (BioGRID) [PMID 22939629].
UBA52 interacts with USP1 (HPRD) [PMID 15694335]; USP11 (BioGRID) [PMID 33567341]; USP15 (DIP) [PMID 21209336]; USP18 (DIP) [PMID 25307056]; USP2 (IntAct) [PMID 16905103]; USP21 (DIP) [PMID 23201676]; USP30 (DIP) [PMID 24896179, 25621951]; USP46 (BioGRID) [PMID 22043315]; USP5 (DIP) [PMID 16007098]; USP7 (BIND/DIP/BioGRID) [PMID 12507430, 14506283, 22056774, 25621951, 26950370]; USP8 (DIP) [PMID 21209336, 22056774]; USP9X (DIP/BioGRID) [PMID 20023629, 22939629]; VAMP2 (BioGRID) [PMID 22939629]; VAV3 (IntAct/BioGRID) [PMID 32203420]; VCP (DIP/BioGRID) [PMID 22466964, 29540532, 35271311, 35562734]; VDAC1 (BioGRID) [PMID 22939629]; VDAC2 (BioGRID) [PMID 22939629]; VDAC3 (BioGRID) [PMID 22939629]; VIRMA (BioGRID) [PMID 29507755]; VPS28 (HPRD) [PMID 11916981]; VPS36 (DIP) [PMID 17057716]; WBP2 (BioGRID) [PMID 27578003]; WRNIP1 (BioGRID) [PMID 27062441]; WWOX (HPRD) [PMID 16288044]; XIAP (DIP/HPRD) [PMID 15218035, 19273858].
UBA52 interacts with XPA (DIP) [PMID 20304803]; XRCC5 (DIP) [PMID 22266820]; YWHAB (DIP/HPRD) [PMID 15324660, 26455799]; YWHAG (DIP/HPRD) [PMID 15324660, 26455799]; YWHAH (DIP) [PMID 26455799]; YWHAQ (DIP) [PMID 26455799]; YWHAZ (DIP/BioGRID/HPRD) [PMID 15324660, 26455799, 29530978]; ZFPL1 (BioGRID) [PMID 34079125]; ZFYVE19 (BioGRID) [PMID 22939629]; ZNF16 (IntAct) [PMID 21874239]; ZNRD2 (BioGRID) [PMID 22939629]; ZNRF4 (IntAct/BioGRID) [PMID 28514442, 33961781]; ZRANB2 (BioGRID) [PMID 22939629]; ZSCAN18 (BioGRID) [PMID 22939629]; ZUP1 (BioGRID) [PMID 29563501].
UBA52 is in a complex with FAU (CORUM) [PMID 14681386]; RNA28S5 (IntAct) [PMID 14681455, 25901680, 26684695, 30075139, 34081545, 36517592]; RNA5-8S5 (IntAct) [PMID 14681455, 25901680, 26684695, 30075139, 34081545, 36517592]; RNA5S17 (IntAct) [PMID 14681455, 25901680, 26684695, 30075139, 34081545, 36517592]; RPL10 (IntAct/CORUM) [PMID 14681386, 14681455, 25901680, 26684695, 30075139, 34081545 and 1 more]; RPL10A (IntAct/CORUM) [PMID 14681386, 14681455, 25901680, 26684695, 30075139, 34081545 and 1 more]; RPL10L (IntAct) [PMID 14681455, 25901680, 30075139]; RPL11 (IntAct/CORUM) [PMID 14681386, 14681455, 25901680, 26684695, 30075139, 34081545 and 1 more]; RPL12 (IntAct/CORUM) [PMID 14681386, 14681455, 25901680, 26684695, 30075139, 34081545 and 1 more]; RPL13 (IntAct/CORUM) [PMID 14681386, 14681455, 25901680, 26684695, 30075139, 34081545 and 1 more]; RPL13A (IntAct/CORUM) [PMID 14681386, 14681455, 25901680, 26684695, 30075139, 34081545 and 1 more]; RPL14 (IntAct/CORUM) [PMID 14681386, 14681455, 25901680, 26684695, 30075139, 34081545 and 1 more]; RPL15 (IntAct/CORUM) [PMID 14681386, 14681455, 25901680, 26684695, 30075139, 34081545 and 1 more]; RPL17 (IntAct/CORUM) [PMID 14681386, 14681455, 25901680, 26684695, 30075139, 34081545 and 1 more]; RPL18 (IntAct/CORUM) [PMID 14681386, 14681455, 25901680, 26684695, 30075139, 34081545 and 1 more]; RPL18A (IntAct/CORUM) [PMID 14681386, 14681455, 25901680, 26684695, 30075139, 34081545 and 1 more]; RPL19 (IntAct/CORUM) [PMID 14681386, 14681455, 25901680, 26684695, 30075139, 34081545 and 1 more]; RPL21 (IntAct/CORUM) [PMID 14681386, 14681455, 25901680, 26684695, 30075139, 34081545 and 1 more]; RPL22 (CORUM) [PMID 14681386]; RPL23 (IntAct/CORUM) [PMID 14681386, 14681455, 25901680, 26684695, 30075139, 34081545 and 1 more]; RPL23A (IntAct/CORUM) [PMID 14681386, 14681455, 25901680, 26684695, 30075139, 34081545 and 1 more]; RPL24 (IntAct/CORUM) [PMID 14681386, 14681455, 25901680, 26684695, 30075139, 34081545 and 1 more]; RPL26 (CORUM) [PMID 14681386]; RPL27 (IntAct/CORUM) [PMID 14681386, 14681455, 25901680, 26684695, 30075139, 34081545 and 1 more]; RPL27A (IntAct/CORUM) [PMID 14681386, 14681455, 25901680, 26684695, 30075139, 34081545 and 1 more].
UBA52 is in a complex with RPL28 (IntAct/CORUM) [PMID 14681386, 14681455, 25901680, 26684695, 30075139, 34081545 and 1 more]; RPL29 (IntAct/CORUM) [PMID 14681386, 14681455, 25901680, 26684695, 30075139, 34081545 and 1 more]; RPL3 (IntAct/CORUM) [PMID 14681386, 14681455, 25901680, 30075139]; RPL30 (IntAct/CORUM) [PMID 14681386, 14681455, 25901680, 26684695, 30075139, 34081545 and 1 more]; RPL31 (IntAct/CORUM) [PMID 14681386, 14681455, 25901680, 26684695, 30075139, 34081545 and 1 more]; RPL32 (IntAct/CORUM) [PMID 14681386, 14681455, 25901680, 26684695, 30075139, 34081545 and 1 more]; RPL34 (IntAct/CORUM) [PMID 14681386, 14681455, 25901680, 26684695, 30075139, 34081545 and 1 more]; RPL35 (IntAct/CORUM) [PMID 14681386, 14681455, 25901680, 26684695, 30075139, 34081545 and 1 more]; RPL35A (IntAct/CORUM) [PMID 14681386, 14681455, 25901680, 26684695, 30075139, 34081545 and 1 more]; RPL36 (IntAct/CORUM) [PMID 14681386, 14681455, 25901680, 26684695, 30075139, 34081545 and 1 more]; RPL36A (IntAct/CORUM) [PMID 14681386, 14681455, 25901680, 26684695, 30075139, 34081545 and 1 more]; RPL37 (IntAct/CORUM) [PMID 14681386, 14681455, 25901680, 26684695, 30075139, 34081545 and 1 more]; RPL37A (IntAct/CORUM) [PMID 14681386, 14681455, 25901680, 26684695, 30075139, 34081545 and 1 more]; RPL38 (IntAct/CORUM) [PMID 14681386, 14681455, 25901680, 26684695, 30075139, 34081545 and 1 more]; RPL39 (IntAct/CORUM) [PMID 14681386, 14681455, 25901680, 26684695, 30075139, 34081545 and 1 more]; RPL39L (IntAct) [PMID 14681455, 25901680, 30075139]; RPL3L (IntAct) [PMID 14681455, 25901680, 26684695, 30075139, 34081545, 36517592]; RPL4 (IntAct/CORUM) [PMID 14681386, 14681455, 25901680, 26684695, 30075139, 34081545 and 1 more]; RPL41 (IntAct/CORUM) [PMID 14681386, 14681455, 25901680, 26684695, 30075139, 34081545 and 1 more]; RPL5 (IntAct/CORUM) [PMID 14681386, 14681455, 25901680, 26684695, 30075139, 34081545 and 1 more]; RPL6 (IntAct/CORUM) [PMID 14681386, 14681455, 25901680, 26684695, 30075139, 34081545 and 1 more]; RPL7 (IntAct/CORUM) [PMID 14681386, 14681455, 25901680, 26684695, 30075139, 34081545 and 1 more]; RPL7A (IntAct/CORUM) [PMID 14681386, 14681455, 25901680, 26684695, 30075139, 34081545 and 1 more]; RPL8 (IntAct/CORUM) [PMID 14681386, 14681455, 25901680, 26684695, 30075139, 34081545 and 1 more]; RPL9 (IntAct/CORUM) [PMID 14681386, 14681455, 25901680, 26684695, 30075139, 34081545 and 1 more].
UBA52 is in a complex with RPL9P7 (IntAct/CORUM) [PMID 14681386, 14681455, 25901680, 26684695, 30075139, 34081545 and 1 more]; RPL9P8 (IntAct/CORUM) [PMID 14681386, 14681455, 25901680, 26684695, 30075139, 34081545 and 1 more]; RPLP0 (IntAct/CORUM) [PMID 14681386, 14681455, 25901680, 26684695, 30075139, 34081545 and 1 more]; RPLP1 (IntAct/CORUM) [PMID 14681386, 14681455, 25901680, 26684695, 30075139, 34081545 and 1 more]; RPLP2 (IntAct/CORUM) [PMID 14681386, 14681455, 25901680, 26684695, 30075139, 34081545 and 1 more]; RPS10 (CORUM) [PMID 14681386]; RPS11 (CORUM) [PMID 14681386]; RPS12 (CORUM) [PMID 14681386]; RPS13 (CORUM) [PMID 14681386]; RPS14 (CORUM) [PMID 14681386]; RPS15 (CORUM) [PMID 14681386]; RPS15A (CORUM) [PMID 14681386]; RPS16 (CORUM) [PMID 14681386]; RPS17 (CORUM) [PMID 14681386]; RPS18 (CORUM) [PMID 14681386]; RPS19 (CORUM) [PMID 14681386]; RPS2 (CORUM) [PMID 14681386]; RPS20 (CORUM) [PMID 14681386]; RPS21 (CORUM) [PMID 14681386]; RPS23 (CORUM) [PMID 14681386]; RPS24 (CORUM) [PMID 14681386]; RPS25 (CORUM) [PMID 14681386]; RPS26 (CORUM) [PMID 14681386]; RPS27 (CORUM) [PMID 14681386]; RPS27A (CORUM) [PMID 14681386].
UBA52 is in a complex with RPS28 (CORUM) [PMID 14681386]; RPS29 (CORUM) [PMID 14681386]; RPS3 (CORUM) [PMID 14681386]; RPS3A (CORUM) [PMID 14681386]; RPS4X (CORUM) [PMID 14681386]; RPS4Y1 (CORUM) [PMID 14681386]; RPS5 (CORUM) [PMID 14681386]; RPS6 (CORUM) [PMID 14681386]; RPS7 (CORUM) [PMID 14681386]; RPS8 (CORUM) [PMID 14681386]; RPS9 (CORUM) [PMID 14681386]; RPSA (CORUM) [PMID 14681386].